# superficial stratum of DgSe

Organism: Mus musculus
Source: Enrichr library Allen Brain Atlas
Set type: genes expressed above or below the brain average in a brain structure
Resource: http://www.brain-map.org/

Up-regulated or higher (301):
Tnrc6a, Grtp1, Ascl1, C1ORF54, Ppp1r16a, Slc10a4, Gusb, Esr1, Ufsp1, Rimklb, Cnn2, Atf5, Sar1a, Lypd6, Alcam, Tifa, Spag11b, Ankmy2, Postn, Odf1, Frmpd2, Oxt, Fhl1, Zscan20, Leo1,
Arl10, Tmem176a, Rxfp3, Acadvl, Sema3c, Thbs2, Vat1, Tmpo, Plk5, Zcrb1, Mesp1, Mapkap1, Mcm8, Mzf1, Aldh16a1, Or51i2, Prmt2, Ovgp1, Slc22a2, Itih2, Trat1, Tmlhe, Etfb, Adamts12, Idh2,
Igbp1, Gsx1, Arhgap30, Plac1, Lrrc38, Phb1, Exoc3, Hoxd10, Acly, Trpc5, Stard3nl, Omd, Mark4, Pdik1l, Cyp24a1, C17ORF75, G6pc1, Hhat, Mesd, Osbpl9, C17ORF80, Ltc4s, Ctns, Pus10, Slc5a11,
Nos2, Vav1, Spcs2, Prkn, Isoc1, Tacr1, Slc18a3, Galntl6, Gad1, Chek1, Atp11b, Ranbp6, Slc6a1, Sfxn2, Rassf8, Uqcrc1, Efhd1, Naaladl2, Phyh, Gad2, Lpar3, Mapt, P2ry10, Pglyrp3, Rit2,
Cbx7, Unc79, Podxl2, Zfp804a, Ythdc1, Angel2, Zswim2, Dhrs13, Ankrd13d, Cd44, Lbx1, Mdc1, Cnn1, Grk1, Fut7, Peg10, Penk, Acsm5, Capza1, Tial1, Pnoc, Birc3, Il13ra1, Mn1, Tfcp2,
Pgls, Cartpt, Or51f2, Adora2a, Stard4, Icam1, Cnr1, Gabrg1, Dner, Cxcl10, Acer3, Gpc3, Kctd20, Kcnd3, Hsd3b7, Syt4, Satb1, Elovl6, Tsn, Fahd1, Mttp, Mest, Insrr, Elfn1, Ints8,
Itih3, Gpr65, Irf7, Snx33, Kctd12, Slc32a1, Rbm4b, Gtf3c5, Htr1a, C19ORF24, Wsb1, Slc5a7, C1qtnf3, Lhx6, Acsl5, Scn3a, REG1A, Gbx1, Hap1, Ngb, Zfp830, Lpar5, Tiam2, Aldh4a1, Zcchc12,
Mchr1, Xirp1, Plce1, Pgc, Angptl7, Cd200r1, Mid2, Rab4b, Hook2, Art5, Tdrd7, Lancl3, Insyn2a, Tm4sf20, Tacr3, Polk, Gnl3l, Pitpnm1, C1ORF146, Il17b, Lamc3, Amigo1, Epm2aip1, Ap2m1, Sh3kbp1,
Gpr88, Or52b4, Myd88, Bace2, Tmc7, Lrrc55, Gal, Etv4, Klf4, Cdh8, Rest, C12ORF60, Idh1, Oprm1, Tmem65, Rab3b, Gprin3, S100pbp, Dnaaf5, Il4i1, Hspb8, Aco1, Zic1, LOC728392, Mzt1,
Usp11, Parp8, Dync2h1, Epx, Trp53bp1, Prkcsh, Or2v2, Sgcd, Coq8b, Upb1, Unc45a, Trpc7, Snx20, Cnga4, Lonp2, Plb1, Stab1, Pilra, ZNF658, Rab44, Dusp10, Calcr, Tkt, Eno4, Rcn1,
Gnai2, Cln3, Tyms, Baiap3, Isl1, Derl2, KIAA1024L, Serpina10, Erp44, Arhgef15, Orc5, Elmo1, Nphs2, Sfrp2, Castor1, Acoxl, Kiss1r, Ssbp4, Dlk1, Nrp2, Creb1, Golga5, Tspan10, Shh, Cacna2d2,
Pggt1b, Ndn, Bcl2l10, Ngfr, Pcdhac1, Snrpd2, Shroom1, Msgn1, Sh2d7, Sulf2, Spink1, Xpo1, Ntrk1, Aicda, P3h3, Nrsn2, Nrip3, Dync1li1, C3ORF67, Entpd8, Bet1, Bmx, Fstl5, Rbbp6, Gnrh1,
Abcc6

Down-regulated or lower (300):
Ablim3, Acap1, Acox2, Adamts17, Adcy3, Adgrf3, Adipor1, Adora1, Agap1, Agmat, Ahdc1, Airim, Ammecr1l, Anapc11, Ankrd9, Arap1, Asap2, Atp2a3, Bfsp2, Borcs8, Bpgm, C10ORF71, C15ORF52, C15ORF61, C19ORF40,
C1ORF131, C1ORF194, C1qtnf12, C2cd3, C5ORF15, C5ORF22, C7ORF55, C9ORF114, C9ORF156, Capn3, Ccdc102a, Ccdc134, Ccdc43, Cd70, Cdnf, Cep57, Cep68, Cldn18, Clip1, Cndp2, Commd9, Cpap, Cript, Csnk1d, Csrp3,
Cxcr6, CXORF21, Cys1, Dapk3, Dcaf6, Dcp2, Ddx20, Ddx47, Ddx49, Dele1, Dhx34, Dhx37, Diras2, Dpp7, Dsn1, Dsp, Dtx2, Edn3, Eme1, Eri2, Fam89a, Fbln5, Fermt3, Fhip2a, Fibin,
Fnip2, Gatad2a, Gcdh, Gigyf2, Gnb5, Gp9, Gpatch2, Grb7, Greb1, Gtf2a1l, Hddc2, HIST2H2BF, Hmbox1, Hoxd1, Htr2b, Ifi35, Ift20, Igfbp2, Il10ra, Il12b, Il1r1, Inhbb, Insm2, Insr, Invs,
Iqub, Itih4, Kcnj1, KIAA0226, KIAA0355, Kif20a, Kif5b, Klb, Klhdc7a, Larp4b, Lcorl, Lepr, Lig3, Lin54, LOC100132146, Lrg1, Lrrk1, Lsg1, Luzp2, Mad2l2, Mark2, Mbd1, Med18, Mfsd8, Mgst3,
Micu1, Mme, Mon1a, Mphosph8, Mrgprf, Mrm1, Mrpl41, Mrpl52, Mrpl55, Mtus1, Mutyh, Myo7a, Nanog, Nif3l1, Nmnat1, Nol9, Notch1, Nox3, Npm2, Npnt, Npvf, Nr2f1, Nsd2, Nsrp1, Nudt12,
Nup155, Odf4, Otud7b, P2rx4, P2rx5, Pabpc5, Pank1, Parg, pc, Pdcd2, Pfkfb1, Phf21a, Pibf1, Pla2g5, Pnpla3, Pofut1, Rbp7, Pom121l2, Ppp2r3c, Prdm4, Psca, Psd4, Psmb3, Psmf1, Psrc1,
Pgf, Ptpru, Pusl1, Rabgap1l, Rad1, Rad54l2, Rap1gap2, Rarres1, Rbfa, Rbm28, Rbm41, Rbmx, Rfx7, Rgp1, Rhoj, Rhou, Ripk1, Zfp36, Rnf217, Rpa3, Rpgrip1l, Rrp1b, Rwdd4a, Rxrb, Sack1e,
Sack1f, Sae1, Sall2, Samd15, Sarm1, Scel, Scnn1b, Sec16b, Sec23ip, Septin2, Sertad3, Sftpd, Sgo1, Skic2, Skic3, Slc11a1, Slc16a1, Slc29a2, Slc30a3, Slc39a9, Snf8, Snx7, Socs4, Spdya, Ssna1,
Stat4, Stat5a, Steap4, Stoml2, Sytl1, T, Tab3, Taf3, Taok3, Tas1r2, Tbl3, Tbp, Tbx19, Tbx22, Tcap, Tcf19, Telo2, Tfap2c, Tgm5, Tiprl, Tln2, Tlx3, Tmem170, Tmem177, Tmem208,
Tmem43, Tmem61, Tmem62, Tmprss12, Tnks2, Tnnt2, Topbp1, TPD52L3, Treh, Trim54, Trnau1ap, Tspan12, Tssk2, Tubb1, Tufm, Tuft1, Tut4, Txnl4a, Uba1, Uba3, Ube2b, Ube2d2a, Ube2r2, Ucp3, Uggt1,
UGT1A4, Ulk4, Ush2a, Uspl1, Vdr, Veph1, Vgll4, Vwc2, Wars2, Wdr70, Wdr89, Wnt10b, Ythdc2, Zbtb4, Zbtb43, Zcchc2, Zfp112, Zfp322a, Zfp354c, Zfp407, Zfp526, Zfp553, Zfp704, Zkscan6, ZNF184
